Organism: Homo sapiens
Source: DisGeNET, all sources
Class: Finding

Score 0.1 to 0.3 (7):
TPP1, GRM1, ATXN1, XRCC1, GDAP2, ANO10, VPS13D

Disease: Hypermetric saccades
UMLS: C0423083
